Phenotype: neuromuscular synaptic transmission
Species: Danio rerio
Database: ZFIN single-gene phenotypes, by affected structure or process
Description: The process of synaptic transmission from a neuron to a muscle, across a synapse.
Identifier: GO:0007274
Parent terms: is a chemical synaptic transmission
Aspect: biological process

Genes whose perturbation gives this phenotype (6):
- chrnd (cholinergic receptor nicotinic delta subunit): (arrested) chrnd<sb13/sb13> (TU) ZDB-PUB-131119-31
- fus (FUS DNA/RNA binding protein): (decreased process quality) WT + MO1-fus ZDB-PUB-130710-11; (process quality) WT + MO1-fus ZDB-PUB-130710-11
- chata (choline O-acetyltransferase a): (amplitude) chata<tf247/tf247> ZDB-PUB-080825-29; (process quality) chata<tf247/tf247> ZDB-PUB-080825-29
- cacna1ab (calcium voltage-gated channel subunit alpha1 Ab): (decreased process quality) cacna1ab<tb204a/tb204a> ZDB-PUB-130502-20; (decreased occurrence) cacna1ab<tm154/tm154> ZDB-PUB-120412-3
- lrp4 (low density lipoprotein receptor-related protein 4): (decreased occurrence) lrp4<mi36/mi36> ZDB-PUB-071009-14
- chrna1 (cholinergic receptor nicotinic alpha 1 subunit): (increased duration) chrna1<dtbn12/+> ZDB-PUB-120608-4
